Gene set: PMC2883240__F1
Species: Homo sapiens
Database: Harmonizome dataset PFOCR Pathway Figure Associations 2024
Description: Signaling pathways involving molecular markers for human breast cancer (Pathway Figure Optical Character Recognition, )
Study: PMC2883240
Link: https://pfocr.wikipathways.org/figures/PMC2883240__F1.html
Set type: pathway
Association: protein-pathway associations extracted from figures in published literature
Measurement: association by literature curation

Genes (14):
JUN, DHFR, ATR, FOS, BRCA2, CDK4, DMP1, MDM2, PCNA, ATM, TBX3, CCND1, BRCA1, TBX2
